Gene group: Ubiquitin-like protein transferases (ULT)
Species: Drosophila melanogaster
Database: FlyBase gene groups
Identifier: FBgg0001172
Parent terms: subgroup of Aminoacyltransferases (AAGT)
Child terms with annotated genes: Atg8 transferases (ATG8T) (3); Nedd8 transferases (NEDD8T) (5); Ufm1 transferases (UFM1T) (2); Sumo transferases (SUMOT) (14); Ubiquitin transferases (UBT) (179); Atg12 transferases (ATG12T) (1)

Atg8 transferases (ATG8T) (3):
- Atg12 (Autophagy-related 12)
- Atg3 (Autophagy-related 3)
- Atg5 (Autophagy-related 5)

Nedd8 transferases (NEDD8T) (5):
- Roc2 (Regulator of cullins 2)
- Roc1a (Regulator of cullins 1a)
- Roc1b (Regulator of cullins 1b)
- UbcE2M (NEDD8-conjugating enzyme UbcE2M)
- Diap1 (Death-associated inhibitor of apoptosis 1)

Ufm1 transferases (UFM1T) (2):
Ufl1, Ufc1

Sumo transferases (SUMOT) (14):
lwr, CG42299, Su(var)2-10, cerv, Nup358, Topors, sr, qjt, HDAC4, narya, CG42300, nenya, tna, vilya

Ubiquitin transferases (UBT) (179):
ben, ari-2, Sce, CG12362, CG2617, elgi, CG4502, CG4325, Prp19, CG15814, CG33552, Pex12, CG17030, CG16781, Rabex-5, Cbl, msl-2, mei-P26, Fancl, CG2991, CG4080, Ubc10, Kcmf1, POSH, Ltn1,
CG2681, Pits, park, CG17721, Vps11, mib2, neur, tn, Ubr1, Traf6, Roc2, CG3473, CG10862, CG7747, CG15141, CG6179, sina, Herc4, Rnf146, CG12099, HERC2, sinah, CG14739, Ubc87F, CG3356,
Taf1, Nse1, CG33144, UbcE2H, CG40045, vih, LUBEL, CG14983, RNF220, dx, CG6923, Roc1b, lmgA, CG2574, nopo, CG2924, CG11414, CG7220, CG13605, gzl, CG17991, CG13481, Kpc1, Diap1, mus302,
Pli, CG32847, Ufd4, Diap2, CG13442, Sou, CG17717, CG5823, dgrn, CG7656, Ubc84D, mura, CG5334, sordd1, Hecw, CG31642, CG10254, ari-1, Topors, CG31807, CG13344, CG12477, roq, CG8141, Rchy1,
Hakai, Smurf, CG3894, Su(dx), eff, CG43058, CG17329, I-3, mib1, CG13994, CG1317, HUWE1, mdlc, hyd, Pex10, CG9014, Bruce, Ubc2, CG10761, stc, CG14435, CG8188, Mkrn1, CG8419, CG34375,
ctrip, STUB1, CG15286, Roc1a, CG7376, CG31835, CG5087, Mrgn1, CG7326, Ubc6, Bre1, sip3, Trc8, Cnot4, tey, Ube4B, CG5347, CG3526, Ube4A, Neurl4, CG10916, CG4238, sordd2, snky, dor,
CG2218, gol, CG44271, elfless, CG17019, Kaz, Pex2, Iru, Trim9, Rnf11, CG34308, CG5440, hiw, Mul1, Ubr3, CG7694, dnr1, CG11360, CG9855, bon, Ube3a, poe, snama, CG42585, CG14646,
Ubc4, Ubc7, Nedd4, CG5555

Atg12 transferases (ATG12T) (1):
Atg10
